# detection of diacyl bacterial lipopeptide

Organism: Rattus norvegicus
Source: Gene Ontology annotations
Aspect: biological process
Evidence codes: ISO sequence orthology

The series of events in which a diacylated bacterial lipopeptide stimulus is received by a cell and converted into a molecular signal. Diacylated bacterial lipoproteins are lipopeptides of bacterial origin containing a nonprotein moiety consisting of two acyl groups.

Genes annotated directly (2):
- Tlr2 (toll-like receptor 2): acts upstream of or within, ISO
- Tlr6 (toll-like receptor 6): acts upstream of or within, ISO

Identifier: GO:0042496
Synonyms: detection of diacylated bacterial lipoprotein
Parent terms: is a detection of bacterial lipopeptide; is a response to diacyl bacterial lipopeptide
